Phenotype: Vertebral hyperostosis
Species: Homo sapiens
Database: Human Phenotype Ontology gene annotations
Description: Excessive growth of the bones of the vertebral bodies.
Identifier: HP:0008442
Parent terms: is a Abnormal vertebral morphology; is a Hyperostosis

Genes with this phenotype in their diseases (2):
- GJA1 (gap junction protein alpha 1): oculodentodigital dysplasia (OMIM:164200)
- PHEX (phosphate regulating endopeptidase X-linked): X-linked hypophosphatemia (ORPHA:89936, occasional)
